Organism: Candida tropicalis MYA-3404
Source: Gene Ontology annotations
Aspect: cellular component
Evidence codes: IEA electronic annotation

Genes annotated directly (1):
- CTRG_02518 (uncharacterized protein): part of, IEA

GO term: dynein complex
Any of several large complexes that contain two or three dynein heavy chains and several light chains, and have microtubule motor activity.
Identifier: GO:0030286
Parent terms: is a microtubule associated complex; is a catalytic complex
